Organism: Homo sapiens
Source: miEAA, miRPathDB GO Biological process mature

microRNAs (97):
hsa-miR-199b-5p, hsa-miR-127-3p, hsa-miR-224-5p, hsa-miR-107, hsa-miR-184, hsa-miR-34a-3p, hsa-miR-6740-5p, hsa-miR-133a-3p, hsa-miR-300, hsa-miR-494-3p, hsa-miR-200a-3p, hsa-miR-19b-3p, hsa-miR-196a-5p, hsa-miR-8089, hsa-miR-31-5p, hsa-miR-135a-5p, hsa-miR-130b-3p, hsa-miR-143-3p, hsa-miR-429, hsa-miR-9-5p, hsa-miR-33b-5p, hsa-miR-422a, hsa-miR-204-5p, hsa-miR-182-5p, hsa-miR-29a-3p,
hsa-miR-19a-3p, hsa-miR-185-5p, hsa-miR-126-3p, hsa-miR-148b-3p, hsa-miR-203a-3p, hsa-miR-296-5p, hsa-miR-130a-3p, hsa-miR-4667-5p, hsa-miR-29c-3p, hsa-miR-378a-3p, hsa-miR-125b-5p, hsa-miR-145-5p, hsa-miR-26a-5p, hsa-miR-152-3p, hsa-miR-155-3p, hsa-miR-92a-1-5p, hsa-miR-22-3p, hsa-miR-181a-5p, hsa-miR-146a-5p, hsa-miR-2277-3p, hsa-miR-221-3p, hsa-miR-140-5p, hsa-miR-381-3p, hsa-miR-27a-3p, hsa-miR-199a-5p,
hsa-miR-326, hsa-miR-124-3p, hsa-miR-132-3p, hsa-miR-203a-5p, hsa-miR-365a-3p, hsa-miR-135b-5p, hsa-miR-155-5p, hsa-miR-125a-5p, hsa-miR-205-5p, hsa-miR-206, hsa-miR-574-3p, hsa-miR-30a-3p, hsa-miR-144-3p, hsa-miR-331-3p, hsa-miR-133b, hsa-miR-29b-3p, hsa-miR-27b-3p, hsa-miR-335-5p, hsa-miR-101-3p, hsa-miR-106a-5p, hsa-miR-148a-3p, hsa-miR-4693-5p, hsa-miR-219a-5p, hsa-miR-1-3p, hsa-miR-128-1-5p,
hsa-miR-199a-3p, hsa-miR-138-5p, hsa-miR-452-5p, hsa-miR-4700-5p, hsa-miR-212-3p, hsa-miR-141-3p, hsa-miR-451a, hsa-miR-21-5p, hsa-miR-96-5p, hsa-miR-200b-3p, hsa-miR-223-3p, hsa-miR-196b-5p, hsa-miR-1255b-5p, hsa-miR-128-3p, hsa-miR-200c-3p, hsa-miR-1255a, hsa-miR-18a-5p, hsa-miR-4666a-3p, hsa-miR-218-5p, hsa-miR-34a-5p, hsa-miR-34c-5p, hsa-miR-1181

microRNA set: tube development
